cochlear duct
Homo sapiens, Harmonizome dataset TISSUES Text-mining Tissue Protein Expression Evidence Scores

A spirally arranged membranous tube in the bony canal of the cochlea along its outer wall, lying between the scala tympani below and the scala vestibuli above. (BRENDA Tissue and Enzyme Source Ontology, BTO_0001692)

Set type: tissue
Association: protein-tissue associations from automated text-mining of biomedical literature
Measurement: association by text-mining

Genes (825):
MYO7A, CDH23, ATOH1, PCDH15, POU4F3, OTOF, SLC26A5, KCNQ4, MYO15A, GJB2, MYO6, WHRN, ESPN, TMC1, TMC2, ATP2B2, USH1C, CLRN1, MYO1C, PJVK, TECTB, KCNJ10, PTPRQ, VANGL2, NTF3,
BDNF, BARHL1, NOTCH1, PLS1, TMIE, TECTA, HES5, KCNMA1, SLC26A4, MYO1E, MCOLN3, DNAH8, GJB6, KCNE1, CHRNA9, NEUROG1, CHRNA4, KCNQ1, CALB2, FBXO2, CTBP2, OCM2, CALB1, GRXCR1, PTPRR,
CALM3, CALM2, CALM1, HHLA1, ADGRV1, MYH15, OSCAR, STRC, STRCP1, CASP3, SLC17A8, NOX3, OCM, USH2A, TMPRSS3, PAX2, RPS19, TPRN, GFI1, CLDN14, JAG1, CEACAM16, OTOG, MYO3A, SOX2,
PVALB, SYP, VEZT, P2RX2, CHRNA10, DNTT, FOXI1, JAG2, CHAT, WDR1, TRPA1, SLC12A2, TMPRSS4, TRPV4, TRIOBP, NEUROD1, GSDME, OTOS, EYA4, JUN, SLC1A3, PDZD7, FCHSD1, ACTG1, MYH14,
MARCHF7, STT3A, USH1G, CLIC5, MSRB3, CSN3, GDNF, SYBU, OTOP1, BMP4, ACHE, MAPK8, SOX10, CABP4, OTOA, GATA3, LHFPL5, DLL1, DNAJC5B, FGFR3, FSCN1, FZD6, COCH, CALCA, POU3F4,
RDX, OTX1, SMPX, HMX3, CELSR1, BSN, PRICKLE2, MYO1F, EPS8, ATP2B1, GRIA4, DIAPH3, AQP2, CABP2, EIF4G2, CPXM2, CLCNKB, TMC3, CAPN1, BSND, GJB3, HCN1, FZD3, CDKN1B, ENDOG,
ELMOD3, CIB2, KNCN, DNER, AQP4, SLC44A2, GLB1, AQP6, PRDM7, NTF4, PROX1, RIMBP2, CCDC50, DVL2, NES, HSPA4, CASP9, MISP, MYO1B, HEY2, EPHB3, FGF20, LOXHD1, MIR183, MARVELD2,
EPHA4, KCNA10, ACTB, VAMP1, ALYREF, TRPC3, ELMOD1, ELP1, PTK7, SYT2, OTOR, FGF3, EYA1, KCNQ5, SLC12A1, NGF, MYLK, AIFM1, HMX2, SLC7A14, ISL1, CNOT12, HSPA4L, SRRM4, FSCN2,
AQP5, TFB1M, FGF1, AP1B1, PCDH11Y, SLC17A7, OSBPL6, CLDN9, FGF10, PCDH11X, KCNQ2, HPN, FGFR1, PDSS1, MGAM, CHST15, HCN2, PLBD1, PFN4, SHC2, FOXG1, TRPV1, SOD2, VANGL1, DNAAF1,
SUN1, CEMIP, COL11A2, PSAP, SLC26A2, PLS3, NGFR, EMG1, SLC2A5, POU4F1, TMEM126A, EML2, KIF9, EMILIN1, SPTBN5, KCNQ3, KCNMB1, SLC26A6, SYT1, MIR96, THRB, MYO1H, MYO7B, PFN2, EPB41,
SHH, PFN1, HMOX1, CASP8, EPS8L2, POU4F2, CLDN11, ARSG, ANKRD22, COL11A2P1, ARHGAP12, IGF1, SKP1, FGF2, TXNRD2, ZNF239, ZNF233, SOX21, AQP3, ANK1, PDYN, HEY1, ELMOD2, SYN1, TBL1X,
FTL, CDHR2, TRPV5, RYK, HMG20B, MYH9, KIFBP, PITPNM1, ALG10B, SDF4, UBE3B, CNGA4, BAX, EZR, MCOLN2, ZNF664, ARL5B, CAST, AQP7, LFNG, TMPRSS5, GLS, EFNB2, P2RX4, GUCY2C,
S100A6, NPR1, ANO8, LRP2, MYO3B, FTH1, MSN, CDH1, GRIA1, LMOD1, MYH1, CDKN2D, NR3C1, NDP, PACSIN1, TBL1Y, CELSR2, TPM1, NOS3, ENTPD2, S1PR2, LGR5, OPA1, CIDEB, TBC1D24,
PITPNM3, CRCP, PDZK1IP1, ATP6AP1, COQ6, CHD7, HMX1, PITPNM2, EFNA2, ILDR1, GJA1, GAD2, TAC1, GLS2, CHRNA1, TIMM8B, TTYH1, NOS1, NPTXR, PANX3, COL9A1, CARD6, TJP1, AMER1, AKT1,
SCNN1A, CLCNKA, DNAJC5, S100A1, MECOM, SLC31A2, ADCY2, HCN4, CELSR3, LMX1A, TWF2, EVI5, TRIM37, ADAM23, CDH7, TEKT2, KLF10, CDKN1C, GPSM2, CDH4, MYCL, RBPJ, TUBA1A, XIAP, PKD2L1,
EPB41L1, SKA1, OTX2, IFT140, TRPV6, CHRNG, IFT52, CACNA1F, NOB1, NOG, CDH20, CDHR1, ATP8B1, SLITRK6, AQP1, ATP2B3, KIF3C, SYT4, TBCE, GJC2, TP53, ADCY9, CDH19, SIX1, RIPOR2,
SLC12A7, FGFR2, RAB15, PAK5, GFI1B, SSTR1, PKD1L3, UBIAD1, HIF1A, DNM2, GPX1, PANX2, HSF1, LSS, PCDH18, SLC26A3, PRPS1, KCNJ16, CNGA3, CASP6, NECTIN1, ATP1A4, GAP43, TRPV2, IFT172,
KCNA2, KCNJ12, NOTCH3, SOBP, CPLX3, SPRY3, GPX4, KCTD12, CLMP, P2RX1, CNGA2, DECR1, NEFL, DICER1, GSN, WNT7A, DFFB, TRPM1, AVPR2, SCN10A, PXK, NR2F1, P2RX3, EHD4, PAX3,
VAMP2, RGS9BP, ADAM22, PYCR1, CGN, BTD, KCNK6, P2RY6, SYNJ2, NEFM, ATP1B2, DBH, CDH2, BCL2L1, ANO3, HES6, KCNAB1, CAPNS1, FOS, SLC25A16, EDNRB, KCNE3, GPX5, SIK3, GRIN2A,
FGF8, SHROOM2, RYR1, P2RX7, KRT18, ADAM28, TBX18, BTAF1, INS, NOTCH4, CAT, EFNB3, DVL1, CAPRIN1, CIB1, FXYD6, ARHGAP17, EDN3, WNT11, ASIC1, TH, RIC3, CBLN1, AGPS, SPTB,
ODC1, MSX1, SCN8A, NSF, PROK2, NPS, PEF1, RIMS2, NEFH, CARD10, KCNK1, SCN11A, GLUL, EMILIN2, PLEKHG4, KIF3A, TAP1, NLRP4, FZD7, NMRK2, PANX1, DLG3, EPHB1, BLOC1S6, NGEF,
ATP1A1, FZD2, IFT57, NRARP, FCHSD2, LMO4, MAP4, SGK1, SLC2A1, NUMB, MBTPS1, SLC16A6, RAC3, KCNC1, TNC, RAB8B, GJB4, TJP2, RAC1, MAP3K9, UNC45B, SEMA6B, CLDN12, TAOK1, METTL13,
VASP, PARD6B, COL4A5, ENOX1, NPR3, SLC25A14, RGS18, WNT5A, CEBPG, FAT3, MPZ, PSMC3IP, ODF2, CASK, TIMM8A, PENK, FKBP8, PRDX3, COBL, GPR139, MITF, AXIN2, GSDMA, S100A3, HMOX2,
ID1, DLX3, SLC22A2, PDE6C, TRPM4, CLASP2, CACNA1H, NOP2, ID3, OLFM1, CNTF, HOPX, FZD4, CYP26C1, MAP1S, CRIP2, EHD2, PCDH17, ADAM9, SEMA6D, SPNS2, CSMD1, P2RY2, TYR, IRF6,
PCDH7, PCNA, CRYM, ENTPD5, PCDH9, DDR1, CYLD, ATP8A1, PTGFR, S100A5, ACER3, SLC44A1, ALB, MBNL2, KRT86, NPPA, ATP6V0A4, NTSR1, MPP3, CAPN2, PRKG1, NHERF2, ANO6, FZR1, SLC4A7,
GCLC, DNM3, CEP104, ST3GAL5, TRADD, RSPO2, SSTR2, PLCE1, AGO2, TSPAN1, SLC19A2, MAP4K4, BTG3, CNGB1, ENO2, LAMA3, SNCB, PLCB1, KCNA5, LIG3, RAB11B, LMO3, TNS2, CACNA1D, RYR3,
PLLP, HOXB1, SIRT4, PRICKLE1, RPIA, ALG11, ARL2, ERG, MCOLN1, MAP1B, KCNA1, COL4A1, PRKCH, RDH10, ERC1, COL9A3, PCLO, SLC4A11, SLC16A7, NID1, RIMS1, SULT4A1, CPLX1, FLT1, DDOST,
A4GALT, KCNN2, C4A, SYT7, SNN, TBK1, FAT4, P2RY1, VAPA, SLC25A27, EEF1A1P6, BDP1, NRTN, CD84, NQO2, SLC38A1, GAS2, UNC13B, TOMM20, SLC26A7, MVD, GNB5, DGAT2L6, TRPM8, SGK3,
EPOR, CLDN18, SLC31A1, RND1, IMMT, EHD1, EEF1A1, OCLN, AK2, ENTPD8, ESRRB, GRM8, SSTR5, MAPRE2, PIK3R1, NHERF1, RIPK1, ANTXR2, SLC8A2, SLC38A2, MDK, KL, KLHL2, DCLK1, LSR,
CA2, MT1A, SLC18A3, PRDM16, ATP2A3, HEYL, RPL13A, TLK2, GFRA1, BIN1, TAB1, CDC42, GRIA2, IGBP1, PDE9A, NCBP1, CYP26B1, HES1, MEOX2, ADRB1, WFS1, CAMK4, TRPV3, MCL1, SLC1A1,
SHF, PHF12, SPTBN1, SDHA, GRIA3, KIF17, PCDH1, FZD1, KIF3B, DST, S1PR3, SPAG6, ARTN, KARS1, FGF5, WIPF2, TRPC1, BHMT, SYPL1, DNAI1, GJC3, ALDH1A2, ITGA8, TPSG1, INPP5A,
POU1F1, HYLS1, CAMLG, ICAM1, PAX8, GRIP1, LHX3, SNCG, DCT, SQLE, KLF7, SCNN1B, ATP2A2, DLG1, ATP11A, TNFRSF1A, SELENOM, SIRT6, MAPKAPK2, BBS4, RB1, SIGLEC10, CACNA1G, ACOT7, SEC24B,
MON1A, DIO3, SOX3, HES7, CLDN7, DUOX2, EDNRA, DLK1, ETFA, DUOX1, TOB1, HSD11B2, ERBB4, CLCN5, TRPC5, ATP6V1B1, LRRC4C, SYNJ1, FASLG, SSTR3, MBNL1, EPB41L2, UBE2K, DACH1, SNX9
